# N-acylglucosamine-6-phosphate 2-epimerase activity

Organism: Escherichia coli K-12
Source: Gene Ontology annotations
Aspect: molecular function
Evidence codes: IDA direct assay; IEA electronic annotation; NAS non-traceable author statement

Catalysis of the reaction: an N-acyl-D-glucosamine 6-phosphate = an N-acyl-D-mannosamine 6-phosphate.

Genes annotated directly (1):
- nanE (putative N-acetylmannosamine-6-phosphate 2-epimerase): enables, IDA PMID:14617154; NAS PMID:9864311; IEA

Identifier: GO:0047465
Parent terms: is a racemase and epimerase activity, acting on carbohydrates and derivatives
